microRNA set: hypoglossal nucleus development (GO:0021743)
Species: Mus musculus
Database: miEAA, GO Annotations indirect mature

microRNAs (12):
- mmu-miR-466f-3p
- mmu-miR-17-5p
- mmu-miR-1b-5p
- mmu-miR-301b-3p
- mmu-miR-19b-3p
- mmu-miR-425-5p
- mmu-miR-451a
- mmu-miR-26a-5p
- mmu-miR-377-3p
- mmu-miR-466o-3p
- mmu-miR-758-3p
- mmu-miR-466m-3p
